Organism: Homo sapiens
Source: Harmonizome dataset GWASdb SNP-Phenotype Associations
Set type: phenotype
Association: gene-phenotype associations by manual GWAS curation
Measurement: genetic association by data aggregation from genome-wide association and other genetic association studies

Genes (62):
BARD1 CASC15 LMO1 HACE1 HSD17B12 LIN28B SLC24A3 RSRC1 CPZ XPO4 DDX4 IKZF1 CALCOCO2 IL31RA DNAH7 LRRC69 TIAM1 ABCA12 MORC3 STIM2 SLC39A10 LRP1B DRD1 SPHKAP JARID2
STK4 PEX14 RPRD2 NXPH1 SKIC2 NR5A2 PNLIP SLC22A4 GLCCI1 ATF6 NRSN1 NKAIN3 UGT1A10 IRF4 TOX SH3YL1 ABCC13 SLC67A1-AS MAMDC2 LOC285768 DDAH1 SDK1 KCTD10 MED13L KCNK10
MMAB SLC38A9 UBE3B ARHGAP26 TTLL6 SFTA3 DLGAP1 PLSCR3 MSRA EXT1 MVK DGKI

Gene list: neuroblastic tumors
Along with neuroblastomas, ganglioneuromas and ganglioneuroblastomas are collectively known as neuroblastic tumors. (Human Phenotype Ontology, HP_0004376)
Link: http://jjwanglab.org/gwasdb/gwasdb2/gwasdb2/go_trait/HP:0004376
